# H3K9ac K562 hg19 (part 2 of 2)

Organism: Homo sapiens
Source: Enrichr library ENCODE Histone Modifications 2015
Set type: genes marked by a histone modification in a cell type, from ChIP-seq
Resource: http://genome.ucsc.edu/ENCODE/downloads.html

Genes, continued:
RELB BORCS8-MEF2B GNPTG FCHSD2 TSPAN31 ZNF165 SNORD32A ARRDC2 HKDC1 KCTD10 LSM10 TRIP13 MTRF1 TTPAL DEDD2 LOC100134713 SNED1 ZNF782 NDUFB9 MEIOB TPGS1 CBX2 PHKA2 CTTNBP2NL ZNF585B
LOC145216 MORN1 CNPY4 SDHAP2 TRAF3 PAH EMC8 BROX QRICH1 COQ5 NOD1 PEX11G CCS HELB RECQL CORO1A TMEM44 NTPCR LOC254128 FUBP3 ERVK13-1 RBM12B-AS1 PWP1 CYB5R5 PELI2
RBM34 LOC149837 CINP PEX26 TOMM70 GPS2 TAF2 GPR176 GNAQ MTNAP1 NOTCH1 RRP8 ZNF226 DHX35 PPP2R5D PHLDA2 ISG20 TNFAIP1 ANKRA2 MGAT2 MICU3 EIF6 GLYCTK LIG1 ATP1B3
AP3B2 EEPD1 MSH3 VAMP1 RBM4B SULT1A2 MBD5 ACTL10 GDPD5 SHC1 LOC100287042 SEC23IP VAMP2 INHBC CCL5 GINM1 GGCX CDCA3 ZNF2 PEX7 ANGPTL6 SCRT2 BICRA LINC00200 SLC25A16
FBXL6 LOC729234 GMPR2 NIBAN2 C4orf36 ADAM15 SNRPD2 SCLY EWSR1 RASIP1 C2orf68 TLE5 CFAP418 LOC100505933 TMEM140 TBC1D7 AMACR KIF14 INTS15 PPP4R3B MZT2B BTAF1 LOC646626 LOC100131434 SCML1
UBR7 CA9 GPR155 PPP1R3D FIP1L1 TMEM25 GXYLT2 DYNLT3 EPHB4 EVA1B LOC100506035 PM20D2 ANKRD18B PPP3CB CELSR2 CES2 OSBPL11 TAF1A TAPBPL TNS1 ATP2C1 PPP2R3B NOL3 NUTF2 MAVS
ZNF438 PGF C8G DPYD CDK20 PCDHGB1 GOT1 ZNF628 MBD6 BTG2 BCAP31 BCCIP TMEM150A HEATR5B POLR2J LOC100129518 MRPL33 ZNF815P MS4A13 EML5 CENATAC USP21 SNX30 TMCC1 TMEM192
TSEN15 UBE2W LOC100132707 STXBP2 RPP40 ERCC3 CMC4 MID1 MIR4706 ZFYVE1 LOC100288846 NBPF3 SLC39A8 ITPRIPL2 LOC150776 C21orf91 LIN7C RWDD2A PARP10 AQP10 LOC219347 USP8 LOC100132526 HBEGF PIGY
VPS37C TMCO6 RHEBL1 STARD10 SLC46A1 SPG21 ADAMTSL5 OSBPL3 CPQ MSANTD3 ATP6V0B HEXIM1 SNX15 ICAM1 DNAJC27-AS1 PRH1-PRR4 LOC100128675 FBXL14 MIR30B RIC8B TTLL13 MRM2 NRIP1 ZNF843 LIPT2
BTBD10 FCHSD1 CLCN2 METTL16 RFK CRISPLD2 HERC1 PSMA5 NICN1 RAB2B LSR MTCH2 CWF19L1 LRRC36 VAX2 SLC25A29 METTL14 DEF8 BIRC2 ASCC3 BLOC1S3 CDC42SE2 LOC100859930 KCTD11 XK
LOC100506190 ATP2B4 XPNPEP2 SCMH1 ALOX5 PPP1R37 UGDH ARID4A TTC22 ACAA2 NPR1 DNAAF11 PCGF1 MYO6 CHRNA5 TRMT10B DLEU1 RBBP7 MGC16703 YBX1 RNGTT LOC284023 EXOC8 UBE2I GPR63
ABCA7 SNRNP25 MIR4726 TCN2 TNFAIP8 ENTR1 CPEB4 GNA13 SAGE1 LOC401052 C11orf58 SARS2 ATP11A TSPAN5 SIDT2 HACD3 CTSV ARFRP1 NCOR2 LOC441601 TAF6L NCR1 TIGD4 PLCB2 GEM
MAGIX PRDX1 NMRK1 BOD1L1 LINC02872 METTL23 DNAJC19 DYRK3 SAP30BP GAB3 SLX4 RGL2 NUDT2 CPSF4 BCL2A1 PHTF2 DAP3 UBE2J2 SPAG5 MTFP1 PIAS4 TIGD7 MOAP1 YARS1 ATP1B1
KLHL18 PPP1R16B TNFRSF10A LOC401074 ADAT3 CCDC120 POLR3D LOC554206 TMEM230 KASH5 L2HGDH CDADC1 SLC39A6 GPATCH11 NUDT18 PTGER1 PARP16 AKAP10 STRADA MYL5 PTPDC1 TGFBRAP1 SLC15A4 MAGT1 LLGL2
MTCH1 PROCR COMMD9 MRE11 SLC22A23 SCARB2 ZNF286A HNRNPH1 GFOD2 CRIP3 CHMP2B AGBL4 GAD1 BRCC3 LCAT DNAJC27 GET4 MAGI1 LOC100499484 RAB11FIP2 DROSHA MPI ZMIZ2 HYPK CFAP221
ZBTB7B BPNT1 KLHL30 GLRA3 CYB561D1 WDR20 C8orf82 ZNF250 LRRFIP2 NME7 MIRLET7BHG TMEM147 IFT52 SLC35A4 COX4I1 SNX16 ZNF519 LRP6 ABTB3 NOL10 SAP30 CCDC157 ZNF670 IPMK CCDC39
C10orf88 MIR3143 C1GALT1C1 PLA2G15 PIN4 SCAI SMIM26 RMC1 GPR3 POLDIP2 STARD8 RCAN1 CMPK2 RAD51 FLT3LG NAT9 LOC100130557 FAM229B PRDX6 PPIC SCN5A MIF4GD GLTP IL6ST CYB5R1
CAMK4 SNAI1 FAM171B OR4N5 FAM91A1 LIMA1 LOC100507003 RAD51AP2 NEK2 FUT2BP UPK3B RABEPK DNMBP NSMAF ERBB3 RAB22A SLBP MAP3K4 SCARNA16 PIGP ADAM3A CCZ1B WWC2-AS2 EIF4E2 VPS26B
PMM1 URM1 ANKRD34A PODNL1 LOC400657 LOC257358 RPL7A HYI CARINH TIMM10 NR0B2 HS2ST1 ARMH4 ESRRA SP4 UBAP2L TMEM138 ZFX NIN GALNT18 ENTPD5 CEP55 CIPC MUTYH RCBTB1
NOP9 SNORD21 RALGAPB E2F6 RIGI ANTKMT NPAT SCAP KAT7 ST8SIA6 CCDC107 ALKBH4 RNF214 ASCC1 GOLIM4 PCGF5 TMEM160 PON3 CHID1 AP1AR HNMT CA14 ANKRD37 ZNF483 GCN1
GAN DLG5 DDHD2 UNC93B1 ZNF660 SEMA3F MIR320A HADHA TOGARAM1 NEMF RFT1 TESMIN TNIK ST6GAL1 DNAJC13 TIMM29 DIS3L2 ETFA TAF8 LOC139201 HAMP NMUR1 CYB561A3 ZNF286B KLHL27
FAM227B SMG1 LOC338758 LTBP3 CASP3 RNF103-CHMP3 BOP1 GMPPA TRIM58 PDAP1 ETV6 SAMM50 MON1A APOC4 TRIAP1 IFIT2 NXT1 CARMIL3 RNF181 BST2 VSIG10 LOC100505826 ING2 WARS2 ANKRD36
LOC439990 UBE2D4 SENP2 PLS1 ANKHD1 MAN1A2 ESPL1 MIR451A ZNF837 PROSER3 CFAP69 PCED1A ITPK1 SGSM1 OXSM KLHL7 ZNF263 TAX1BP3 LOC728558 FANCD2 ETS2 DAAM1 GTF2F2 CXCL8 TMA16
MTG2 PALS2 NAA15 SLC39A9 SLAIN2 KCTD19 BORA ABCF2 PDHB KLC3 SNORA13 RPS27L TEAD1 RPP25L SNX22 SNORD1B PLK4 TOPBP1 SCAMP4 AP1G1 GTF2H5 S100A2 KBTBD4 PGLS PDE5A
CCDC97 ATP6V1C1 MIR378D2 PCYT1A TSACC TMEM185B ZNF781 VPS13B CEP78 MIR212 HDAC1 DDX53 LOC649395 CAND2 ZKSCAN8 CYB561D2 CASP8AP2 TAC3 WDR77 SCNM1 CITED4 SUCLA2 CAPG KCNS3 POP7
ZNF764 CCT7 LOC100616668 MVP BBS5 PRXL2B LINC02870 GARIN5A SWAP70 SPIDR MBD2 KCTD15 GTF2E1 PLLP SERAC1 KPNA4 C3 ATP6V0D1 FADS6 DYNC2H1 USP35 ZDHHC6 SMTN CCDC137 ZBED11
PTRH1 GLO1 GNS TOLLIP SNW1 PCNX1 RBM42 HS1BP3 CR1 LOC100505681 GTF2H3 CAMTA2 PSMG1 HINFP LETMD1 ATAD5 SP9 XPO5 SH3KBP1 VTRNA1-1 BOLA3-DT RBMX NCDN LOC728190 STAG3L2
MTMR10 SLC2A4 PDCL3 CD40 SPATA24 RUSC1 TMEM39A SLF1 SPINT1 CMTM4 DCHS2 SSH2 MED28 NDUFC2 LOC400752 ZNF846 SIPA1L3 SHOX2 RAB40C RBM19 SLC26A2 APBB1 FAM168A CCSER2 ZFP69
F2RL1 FN3K SPATS1 AGPAT4 ZCCHC17 ALDH4A1 CDK2AP1 TUT1 ZNF575 SHPRH FGF14-IT1 RETREG3 ZNF211 CIBAR1 ZNHIT3 SLC35A1 ILF2 DOCK7 AP1S2 OTUD4 SH3BGR RABEP2 ECH1 ANAPC10 LOC148413
TOMM6 PCDHGA3 GBP2 IP6K1 TGS1 PRKD1 LOC100130987 LTAP1 FAM168B NSUN3 ZRSR2 ZNF778 PPP1R42 VDR ZNF391 GLOD5 MAIP1 RPUSD3 PLVAP LOC401431 SNX25 UQCR11 DNAJC10 TCF3 KAT5
EFCAB13 SLEAR TSC22D3 NCOR1 SIRT2 LOC643770 CCDC134 CCN1 ARMH3 P4HA2 PAGR1 B3GNT9 CHERP SNORD54 ZNF641 ZCCHC12 KAT2B GRIPAP1 TUBA4B MAP2K5 PPFIBP1 CDC40 ADD1 ZNF333 FANCM
LLPH PPAN-P2RY11 LTN1 ABHD14B TM9SF2 SPATA7 KIAA0825 CLSTN1 TUBG1 MRPL49 ATF4 SUPT7L TUBB1 SLC18B1 MTERF3 KPTN C3orf80 RHOT1 RPAP2 TTC3 DMC1 TMEM68 ATP8A2 CDK13 DHRS1
BICD1 CCDC121 SANBR INTS3 FOXP4 LOC257396 BPGM DNAJC25 FOXRED2 ABCD3 SF3B1 TMEM87B HEATR5A ANXA2 POP5 EEA1 LUZP1 BOLA3 SNORA14B FAXDC2 PHC1 HNRNPA1L2 PIGV RANBP9 ZMYM5
GCSH RNF224 FAM3A RNF144B AJUBA IKBKB CDC14B ITGA7 SOCS4 WHAMMP3 LOC284648 PLBD2 UBASH3A PCCA ATAD1 PIK3CG GYG2 TMEM14A ZFTA DICER1 LOC645166 SLCO4A1 FRA10AC1 MTERF4 CLYBL
BABAM2 SLC25A3 TTC21A MID1IP1 PDK3 C3orf70 LOC100009676 TSNAX LOC391322 FIG4 GDI1 BBOF1 CEP162 HIRA LRRC8A EEIG2 PRTFDC1 ACAT2 LPCAT3 FPGT SEC16A GMDS UNC50 RNF122 NFS1
HNRNPDL TEX9 ITGA6 RHBG ETFB GLMP B3GNT3 SWT1 UQCC6 SLC38A10 ZSCAN25 LSM3 MIR1181 NGLY1 PEX1 HYOU1 SERF2 DDN MNX1-AS1 TMEM198B RHBDL2 PPM1E GCHFR EVI2B WDR83OS
NUDT5 MERTK SETD3 NADSYN1 DSTN AKIP1 WBP11 TMEM54 MTMR9LP CANX CAMK1 TXNDC17 C19orf73 SLC7A6 MARCHF3 COL23A1 IFIH1 CPNE2 LSM7 KHNYN GABRQ BCS1L TMED4 TAF3 GPR183
GCC2 ARPC4 CFP CNOT8 GTF3C4 KLHL41 MAP3K3 SGK2 H2AC1 CAPRIN2 ZNF526 MIR4426 LOC100271836 CLCN6 PPP1R14D CYFIP2 TATDN1 MAPK12 KNOP1 PDCD4 LOC100506083 PHOSPHO1 COTL1 C11orf71 FAHD2B
GART LOC441242 CD84 SRR MOSPD2 PDCD1 STAP2 KCNN1 LOC645513 RAB27A NEDD8-MDP1 NSFL1C ZRANB3 TBCCD1 BAGE SMARCE1 DOCK11 GPALPP1 AP5Z1 PLSCR4 CEP72 MT1X KLK13 VIPAS39 DGCR6
RTN4RL2 KIRREL2 TAF7 SEC24C HSPBP1 TLR5 IST1 LSG1 MICU1 PAPSS1 KIF13A DARS1 IRAK1BP1 ELL3 AIG1 TASOR2 PNISR CCDC74A BORCS7 MAPK14 PTCD1 TP73 RNF123 AVPI1 BAGE2
LIN52 COX10 HTR7 SLC37A3 ZNF266 TLCD2 ZBTB1 DERL2 RAP2C HIF1AN ARL2-SNX15 LOC100129427 C14orf119 CNOT4 RNF167 TTLL5 EEF1AKMT3 EDEM3 PCYOX1 HECTD4 FOXRED1 SNORA5A ARHGAP11B WDR59 SLC26A6
ZNF615 RDH13 ENPP1 GRB7 GOSR1 PAFAH2 ENO3 KATNAL1 VPS4B SLC35E1 GTF2F1 NMNAT1 RSPH3 RFPL3S CALCOCO1 PHLDA1 CAMK2G SLC25A45 LOC100130581 CHEK2 SSX3 EIF2B1 CMC1 AMER1 SELENOI
PPP6R2 PYCR1 GNPDA1 CCDC85A LDLRAD2 TRIM3 GUSBP1 SEC62 DNM3 VPS72 TBK1 FAM181B DGCR6L MBOAT1 CMC2 LSM1 PQBP1 ULK4 CDK5RAP1 PPP3CA DDX50 ANKRD18DP ZNF620 TMEM250 MYORG
AAAS DPF3 EXO5 ALG2 OSTM1 KIAA0513 GCAT NLK KBTBD7 LOC643406 MNS1 DYNLT2 MIR210HG MPV17 PITPNB PTCD3 AXIN1 TMEM18 STAT2 TTC28-AS1 ZNF43 FAM161A JMJD7-PLA2G4B ALS2CL CYB5D1
IFT172 RSU1 DCUN1D1 ADGRA2 MTHFD2L SNORD83A SOCS7 BEST1 TMEM9B DSG2 ZCCHC10 TCF7 TMEM129 WIPF3 ROCK2 STXBP1 SACK1A FOXA1 CCDC68 PSME4 AURKB BIK FLNC CCDC138 SMG6
ZNF184 BANP SLC27A4 GOLM2 HPCAL4 DMBX1 RHPN1 DUSP18 XPO4 FZD5 SAR1A LOC100132774 CDK11A HEATR6 ERG28 CYB5D2 LPIN1 HCLS1 ZNF513 TMCO4 CPSF1 MAST2 SNHG6 LOC100289495 RANGRF
FLOT2 CUL9 POLR2J4 POLR3F AIDA JMJD4 ACY3 FAM174A NEDD8 ABHD1 OTUD6B DAPK2 FAM111A DHX57 PRDX5 IL13RA1 VCF2 BOK-AS1 EEF1D SEMA6C KLHL32 PITPNM1 DPH6 POGLUT3 PATZ1
MIR4664 TIMM17A TBC1D10C LPAR5 ETFDH ARSK SASS6 HTR7P1 ZNF546 BAG5 LARP7 CASKIN1 FAM76A TSNAX-DISC1 ZBTB35 OXR1 RPS5 ARHGEF26 SRM STK4 UTP14A CFAP299 RAB4B TUBGCP4 RELCH
RASL11B SNHG7 GTSE1 POLH ZBTB45 GMFB ZKSCAN4 ANXA7 STXBP4 DHX29 MBTD1 SAP30L-AS1 TM2D2 HCG25 CAMKMT VCPKMT SLC43A2 PLOD1 MOCS3 PRMT7 PLEKHA4 CCNG2 MAML3 ZNF70 RIPOR3
ASAH2B MIR3677 PPP4R2 KICS2 COPS6 NEK9 TBX6 GLE1 LOC100505549 PIP5K1B ANO5 ASB9 OVCA2 CXorf58 AMIGO1 LRRC8E KDF1 ARFGEF2 PITX1 CARS2 COIL LIX1L CCDC82 CASQ1 AK7
MED7 SLC35E2B ZNF576 HSDL2 NFIA MMP11 NUFIP1 CEP250 C18ORF21 MTHFSD HACD1 RPAP3 LOC100507217 LMNTD2 ASAP2 DAPP1 DMAP1 CTR9 QRSL1 LTBP2 BEND6 TELO2 ATAD3B HTATSF1 BMS1P4
ZNF563 MFSD2B CRYL1 SUGT1P3 LEKR1 SF3B2 TMEM37 DAD1 C3AR1 LRRC8B MGME1 MTRF1L RSRC2 B9D2 DDX6 CHM AHCTF1 COA5 DEPDC5 BCKDK DMAC2L DOCK2 STK40 NDUFA10 LYAR
PTPRVP ZNF622 PSMG3 PAK4 ERICH1 ARHGEF12 TRIM23 TSLIG3C NXPH1 UBLCP1 BLTP2 NR1H2 DRG1 ZSCAN32 SLC16A13 SRGAP1 ANKLE1 PRICKLE4 CCNYL1 OSER1 SNORA9 BAIAP2 GPRIN1 STK11IP SNORD45C
ZFYVE16 HNRNPH3 CHIC1 EDC3 SLC35A5 MCAT NDUFAF7 ZC3HC1 CEP104 TMX2-CTNND1 MTIF2 POLR2K ECD FBXL8 OTUD1 SMCO4 REV1 GTF2H2C ADISSP ZNF410 CEP41 IRF2BP1 GCNT2 USP49 MCOLN1
TBC1D24 ZFC3H1 PEMT HECTD1 PPIL4 KIF7 GSTM4 STOM ERAP1 RIC8A PPP4R1 H2AC20 PSRC1 ENTPD4 DDX23 PYGO2 TLE2 ZYX MCEE AGAP2 PIWIL4 RPS12 HSPBAP1 BLCAP RAB19
ITGAV RHOBTB1 VTI1B C11orf96 MBLAC2 NDUFA11 SOS2 FAF2 TRAPPC4 SKIC3 LRRC71 KCTD13 ABRAXAS2 SNORD12 SLC27A6 SYP ACTMAP MRPL39 AGO3 EIF4ENIF1 SLIRP-OT1 CFAP263 DDX24 ATP8A1 NCKAP5L
KLF13 ABL2 APOA4 ATP2A3 FAM86B1 AZIN2 GPT2 CIMIP5 LOC96610 TMCO1 SEC23A SLC9A2 HSPA6 ING4 ANKRD13C ATOX1 PSIP1 MRNIP BATF2 SCPEP1 DHRS3 FRMD6-AS1 PASK LOC100129845 RPS6KB1
BCL9L MIR4256 GPAT4 KLHDC4 SPIN3 LIPT1 RANGAP1 CNP NEBL WDR19 PLK3 APOBEC3B LOC400891 NUCB1 KATNB1 DDOST ZFYVE9 GEMIN8 LOC644145 USH1G MVD ABCD2 ZNF284 ACAT1 DDX49
AASDHPPT SMARCD1 EPN1 CTNNA1 CDC26 AK1 LMOD1 IL12A MMP19 TUBD1 SPATA20 LAMP3 NDOR1 SAXO6 YIPF1 MIR1281 LIMD2 CABLES2 HOOK3 GLOD4 RNASEH2A ALAD SLAMF6 TFCP2L1 ARHGAP9
MIR4523 FGGY CCL24 ASCC2 SNN UBE2E2 DSEL STAT6 TRMO MMS19 TRIP4 TSLIG2 CRACR2B LOC285547 ERMARD UBA7 PHF2 PHF1 UPF3B HARBI1 LOC643339 PTCH2 TRMT2A CNOT7 ARMC9
MRPL45P2 DBI SLC19A1 CCDC124 DPH3 SIGLEC12 CLPTM1L RBM4 IL4R PRP4K SS18L1 VRK2 PPP1R2 PRPF6 RNF139 LRCH4 MST1R TBCE CCNJL NCOA3 STARD9 ACOX1 ADPRH RNPS1 DNAJA3
MATCAP1 COPB1 CALML4 ARID2 SLC9A5 CKAP2 JMJD7 ETNPPL NHLRC4 DGAT2 CLIP1 ACAD8 RALGAPA1 CARD10 VPS53 SMU1 GTF3C1 WDR73 HADHB SYK MRPL37 PRSS57 CCDC24 SNORA10 TMEM208
ATP6V1E1 STAG3L4 CLBA1 RPL22 RASGEF1B APOC4-APOC2 APOE PNRC2 ZBED8L DISP1 IFIT5 TBC1D25 GOT1L1 CDS1 DDX5 ERRFI1 SNHG32 DUSP3 LYRM4 ARL11 PTCD2 IFT22 CBLL1 DCAF6 HSPA5
CEP44 WASHC2A TLCD4-RWDD3 GEMIN2 HARS1 ZNF10 B9D1 ORC1 TMEM253 AQP3 MCIDAS WFIKKN1 PLEC PIGG SLC25A53 THAP6 PAF1 TRIP12 CENPO ROCK1P1 SEC61A1 FARSB OTUB2 DCUN1D2 LTO1
LOC100507246 MIR663A SNORA3A DLK1 COMMD6 NDUFS1 ELOB LOC100233209 RPS6KC1 ABHD6 SUZ12 PGM2L1 TSR3 EHHADH LOC100506368 C8orf33 STRADB TMEM232 NEDD4 GPRASP3 TUFM ZNF717 IFT74 RAPH1 UBN2
CRYBB1 ZNF446 GEMIN6 MIR1227 DPEP2 JRKL SYNJ2 CEP76 MAPK4 ANXA6 ZNF687 MIR647 ZNF91 KTN1 NAB1 TMEM72-AS1 COA4 C6orf120 ZGPAT MIR574 ZFPM2 THYN1 RPUSD1 SIRAL1 CERS5
EEIG1 KIAA0319 TRAPPC2 ELAPOR2 DESI1 PTPN18 KLF4 JADE2 PSMC3IP TOMM22 OBSL1 CASC3 CPN2 VENTXP7 NTAQ1 NES PPME1 RPS25 DCLRE1A LOC100506599 MCRIP1 AQP1 PTRHD1 ACE SNRPD3
CDC42EP3 MED8 CCDC184 AP3M1 NXF1 PLEKHA3 DPP9 FAM161B ILK
